# coated vesicle

Organism: Homo sapiens
Source: Harmonizome dataset GO Cellular Component Annotations 2023
Set type: cellular component
Association: gene-cellular component associations from curated gene annotations
Measurement: association by literature curation

Small membrane-bounded organelle formed by pinching off of a coated region of membrane. Some coats are made of clathrin, whereas others are made from other proteins. (Gene Ontology, GO_0030135)

Genes (80):
AAK1, AP1G1, AP1M1, AP1M2, CLTC, CLTCL1, CLVS1, CLVS2, CNIH4, COL7A1, CTSC, CTSZ, DAB2, DDHD2, DENND1A, ECPAS, EPN3, ERGIC1, ERGIC2, ERGIC3, F5, F8, FCHO1, FCHO2, GGA2,
GOLGA2, GPR107, HAX1, HIP1, HIP1R, HSPD1, IER3IP1, KLHL12, LMAN1, LMAN1L, LMAN2, LMAN2L, LMBRD1, MALL, MYL1, NUMB, OCRL, PHETA1, PHETA2, PICALM, PIK3C2A, SCAMP1, SEC23IP, SEC31A, SERPINA1,
SGIP1, SLC28A2, SLC2A4, SNAP91, SNX18, SNX3, SNX9, SORT1, STX17, STX6, TEPSIN, TEX261, TMED1, TMED10, TMED2, TMED3, TMED4, TMED5, TMED6, TMED7, TMED9, TNK2, VAMP2, VAMP3, VMA22,
VPS33B, VPS41, VTI1A, YIF1A, YIF1B

Link: http://amigo.geneontology.org/amigo/term/GO:0030135
